cataract 48
Rattus norvegicus, Alliance of Genome Resources disease annotations

A cataract that has material basis in homozygous mutation in the DNMBP gene on chromosome 10q24 and is characterized by infantile or early-childhood cataracts and visual impairment.

Identifier: DOID:0070354
Synonyms: CTRCT48; DNMBP-RELATED CONDITION
Parent terms: is a autosomal recessive disease; is a cataract
Evidence codes: IEA electronic annotation

Associated genes (3):
- Dnmbp (dynamin binding protein): implicated via orthology, IEA based on DNMBP (Hsa)
- Tiam1 (TIAM Rac1 associated GEF 1): implicated via orthology, IEA based on sif (Dme)
- Tiam2 (TIAM Rac1 associated GEF 2): implicated via orthology, IEA based on sif (Dme)
